sister chromatid segregation
Gallus gallus, Gene Ontology annotations

The cell cycle process in which sister chromatids are organized and then physically separated and apportioned to two or more sets.

Identifier: GO:0000819
Parent terms: is a chromosome organization; is a nuclear chromosome segregation
Child terms with annotated genes: mitotic sister chromatid segregation (96); sister chromatid biorientation (2)
Aspect: biological process
Evidence codes: IBA biological aspect of ancestor; IEA electronic annotation

Genes annotated directly (3):
- LATS1 (large tumor suppressor kinase 1): involved in, IEA
- TOP2A (topoisomerase (DNA) II alpha): involved in, IBA
- TOP2B (topoisomerase (DNA) II beta): involved in, IBA

Further genes annotated to more specific terms (97):
KIF4B CHMP3 KIF20B CENPI DIS3L2 EML3 KIF23 NCAPG2 NCAPD3 NUDC CCDC61 NCAPH2 PRICKLE1 AAAS A0A8V1AD62 LOC121107214 KIF2A VPS4B CHMP2A A0A8V0ZUU8 ESPL1 SMC2 SEH1L TPX2 CUL3
RRS1 MAPRE1 STAG2 PRC1 LOC429032 CDT1 NDC80 CENPE ARHGEF10 SKA3 LOC121107213 KNSTRN NSL1 RAN CEP192 PINX1 SPDL1 LOC107057197 CLASP2 WRAP73 SPICE1 ABRAXAS1 KIF11 H3-3B PHF13
LOC101747338 DCTN2 CHMP1B NUSAP1 SMC4 SMC3 CDCA8 CHMP2B RACGAP1 KLHL22 CHMP5 PLK1 TEX14 CHAMP1 ABRAXAS2 NCAPD2 MAP10 PIBF1 UHRF1 TTK KIF18A KNTC1 AKAP8 CENPC VPS4A
LSM14A NCAPG RAB11A INO80 NCAPH CDCA9 CCDC66 ZNF207 NUP62CL BCCIP KIF14 NUF2 ZW10 MZT1 KIF18B CHMP7 BECN1 CDC23 AKAP8L MIS12 CHMP4C RB1
